Organism: Saccharomyces cerevisiae
Source: YeastEnrichr library PPI Hubs BioGRID 2018
Set type: interaction partners of the named gene

Genes (86):
- SAE2 (ssDNA endodeoxyribonuclease SAE2)
- ECO1 (Eco1p)
- MUK1 (guanine nucleotide exchange factor MUK1)
- SLI15 (Sli15p)
- RRP17 (rRNA-processing protein RRP17)
- STE5 (Ste5p)
- SWI4 (SBF complex DNA-binding subunit SWI4)
- PUF3 (mRNA-binding protein PUF3)
- RPT1 (proteasome regulatory particle base subunit RPT1)
- CDC20 (ubiquitin-protein transferase activating protein CDC20)
- CDH1 (Cdh1p)
- TEF1 (translation elongation factor EF-1 alpha)
- SSA2 (Hsp70 family chaperone SSA2)
- DOC1 (anaphase promoting complex subunit DOC1)
- SSA1 (Hsp70 family ATPase SSA1)
- KEL1 (Kel1p)
- PHO85 (cyclin-dependent serine/threonine-protein kinase PHO85)
- YLL054C (uncharacterized protein)
- PUF2 (Puf2p)
- HIR2 (Hir2p)
- SIC1 (cyclin-dependent protein serine/threonine kinase inhibiting protein SIC1)
- MUS81 (Mus81p)
- WHI3 (mRNA-binding protein WHI3)
- HEK2 (Hek2p)
- SWE1 (tyrosine protein kinase SWE1)
- DBP1 (putative DEAD-box ATP-dependent RNA helicase DBP1)
- SSB1 (Hsp70 family ATPase SSB1)
- ACE2 (DNA-binding transcription factor ACE2)
- SSA3 (Hsp70 family ATPase SSA3)
- ISW1 (chromatin-remodeling ATPase ISW1)
- NUP82 (linker nucleoporin NUP82)
- BUD3 (Bud3p)
- NUP159 (FG-nucleoporin NUP159)
- CDC23 (anaphase promoting complex subunit CDC23)
- NSP1 (FG-nucleoporin NSP1)
- CDC28 (cyclin-dependent serine/threonine-protein kinase CDC28)
- DED1 (DEAD-box ATP-dependent RNA helicase DED1)
- HOF1 (formin-binding protein HOF1)
- FAR1 (cyclin-dependent protein serine/threonine kinase inhibiting protein FAR1)
- MRPL50 (mitochondrial 54S ribosomal protein bL9m MRPL50)
- CCR4 (CCR4-NOT core exoribonuclease subunit CCR4)
- PSA1 (mannose-1-phosphate guanylyltransferase)
- MPT5 (Mpt5p)
- EPO1 (Epo1p)
- RPN3 (proteasome regulatory particle lid subunit RPN3)
- NAP1 (histone chaperone NAP1)
- TEF2 (translation elongation factor EF-1 alpha)
- NET1 (Net1p)
- LRE1 (Lre1p)
- SSA4 (Hsp70 family chaperone SSA4)
- FIN1 (Fin1p)
- SLM1 (phosphatidylinositol 4,5-bisphosphate-binding protein)
- NDD1 (Ndd1p)
- DYN2 (dynein light chain)
- IVY1 (Ivy1p)
- RAD9 (chromatin-binding protein RAD9)
- ORC6 (origin recognition complex subunit 6)
- FKH2 (forkhead family transcription factor FKH2)
- SHE2 (She2p)
- UBP3 (mRNA-binding ubiquitin-specific protease UBP3)
- CUE5 (ubiquitin-binding protein CUE5)
- CKS1 (cyclin-dependent protein kinase regulatory subunit CKS1)
- ASK1 (Ask1p)
- HIR1 (Hir1p)
- MCM3 (MCM DNA helicase complex subunit MCM3)
- FPR1 (peptidylprolyl isomerase FPR1)
- FKH1 (forkhead family transcription factor FKH1)
- LTE1 (mitotic regulator LTE1)
- SSB2 (Hsp70 family ATPase SSB2)
- NEL1 (GTPase-activating protein NEL1)
- DBF2 (serine/threonine-protein kinase DBF2)
- STE20 (mitogen-activated protein kinase kinase kinase kinase STE20)
- CLB1 (B-type cyclin CLB1)
- INN1 (Inn1p)
- CDC6 (AAA family ATPase CDC6)
- GLE2 (RNA export factor GLE2)
- IPL1 (aurora kinase)
- SYP1 (Syp1p)
- KIN82 (putative serine/threonine protein kinase KIN82)
- NUP100 (FG-nucleoporin NUP100)
- HAL5 (protein kinase HAL5)
- MCK1 (serine/threonine/tyrosine protein kinase MCK1)
- HHO1 (histone H1)
- SUP35 (translation termination factor GTPase eRF3)
- NUP116 (FG-nucleoporin NUP116)
- SRP1 (karyopherin alpha)

Gene set: CLB2
